Organism: Homo sapiens
Source: ChEA3 tissue library, circulatory
Content: genes co-expressed with the factor in samples of this tissue

Co-expressed genes (299):
FBXW8, SEC24D, AC138969.4, BCL9L, GBF1, ZFAND3, AFAP1, BET1L, RRBP1, RUSC2, SEC16A, RUSF1, PACS1, BACE1, TMEM131, LINC02693, TEAD1, UTP14C, GPR176, PDPK2P, ZNF469, PCDHGB5, TEX2, NFIX, SH3RF1,
UBFD1, SKI, MBTPS2, GLI2, SSH1, ADAMTS2, COL5A1, EVC, B3GNT9, COL1A2, KIRREL1, POLR3D, TBC1D20, FN1, C6orf89, GRIN2D, PARVA, CREB3L1, PDPK1, ALDH1L2, RTL6, ARHGEF40, SERPINH1, ANKFY1, FAM120B,
PCDHGA12, ZKSCAN7, PGM3, CDK20, SEC61A1, SCARF2, LOX, DVL3, EMILIN1, NCOR2, SMURF1, PKD1P6, SEC24A, PKD1, CTIF, CRMP1, EXT1, PRKCA, COL1A1, GLIS2, AC141586.5, LGALS3BP, SNX33, PKD1P1, NACC2,
C11orf24, STBD1, CUX1, ZDHHC9, RP11-958N24.1, ZBTB4, FBN1, FGFRL1, MAPRE3, SYVN1, ACVR1, PCDHGA2, MICAL2, TPCN1, ZHX3, SLC12A4, ARHGAP35, IGF2R, GATA6, TIMP2, KDM4B, MAP1A, BMP1, SH3PXD2A, COL6A2,
ADCY7, LRP1, LMO7, AMOTL2, SIDT2, PPP3CB, FKBP10, COL6A1, DBH, KLHL29, SEC31A, HEG1, EPG5, PARP3, MRC2, TRAF3, KLHL21, OLFM5P, SPARC, PKD2, TECPR2, TSKU, PPIEL, MRAS, KCTD11,
ABL1, COL6A3, ITGA11, SOCS7, VASN, TMEM39A, COG3, SLC35C1, LOXL3, IFNWP19, DENND5A, MYO9B, CERCAM, MAFK, NAV1, IRS1, NXPH4, SSC5D, TOM1L2, NPIPA1, CNTNAP1, OSBP, TEAD3, SERTAD2, FERMT2,
PTPN21, CRTC3, PRRC1, BDNF, TBL2, LOXL1, TSHZ3, ZFP41, TGFBI, SEZ6L2, KY, THBS2, SRPRA, DIP2C, PLPPR2, ZFPM2, BCL2L2, GSE1, TFG, MXRA8, KCNQ5, MGRN1, ALG2, GORASP2, KDELR3,
PIP5K1A, PCDHGC3, TMEM214, LAMC1, LARP6, VPS37A, ZBTB47, NOTCH2, BRPF3, FNDC7, OSMR, CALD1, RCN3, EFEMP2, KIFC3, DENND2B, SUPT6H, SLC31A1, POFUT2, FAM168A, L3HYPDH, LRRC41, FHL3, SPRED2, GLIS3,
OCRL, SLC2A10, NDEL1, TMED7-TICAM2, TRIM61, FOXJ2, CHPF, GTPBP1, EDIL3, LASP1, LIMA1, FGF2, SYDE1, EIF4G3, DLG5, UNC5B, ARF4, ZNF827, NT5C1B, RP11-1212A22.4, ATP13A1, AHRR, SLC38A12, RP11-29H23.5, PLXNA3,
DACT1, VPS39, GDF10, CNOT12, PI4K2A, ARRDC4, SLC20A2, SLC25A43, FSCN2, CEP170B, ORMDL3, PLXNB2, COL16A1, NDFIP2, PML, MN1, FICD, ADM2, NR1D1, DIPK1A, FGF5, PCDHGA4, SLC4A4, TMEM8B, NPR2,
TRAM2, CDH2, GOLGA5, RP11-48O20.5, PPARD, SRF, BRSK1, SEPTIN9, MRTFA, GARIN1A, MAP4, MEIS3P1, SLC13A3, ANKIB1, NID2, SEMA3C, MTF1, ARHGAP1, CYTH3, ARCN1, ATP10A, KCTD5, SPEG, PDLIM7, ARHGEF2,
SNX19, EPN2, KSR1, COPG1, CEP104, RAB3GAP1, CREB3L2, HEPH, PLXNA1, ZNF425, BEND3P1, DOK1, SIK3, TGFB1I1, ADAMTS12, ZNF319, MDGA1, TAGLN, EPB41L1, PPRC1, SLC7A1, SMIM10L2B, OR52K3P, SV2A

Transcription factor: ZNF275 (zinc finger protein 275)
